vascular type Ehlers-Danlos syndrome
Homo sapiens, Rat Genome Database disease ontology annotations

An Ehlers-Danlos syndrome that has material basis in heterozygous mutation in the COL3A1 gene on chromosome 2q32 and that is characterized by the association of unexpected organ fragility (arterial/bowel/gravid uterine rupture) with inconstant physical features as thin, translucent skin, easy bruising and acrogeric traits.

Identifier: DOID:14756
Synonyms: AUTOSOMAL DOMINANT EHLERS-DANLOS SYNDROME, VASCULAR TYPE; autosomal dominant type IV Ehlers-Danlos syndrome; EDSVASC; Ehlers Danlos Syndrome, arterial type; Ehlers Danlos syndrome, Ecchymotic type; Ehlers Danlos syndrome, Sack Barabas type
Parent terms: is a autosomal dominant disease; is a Ehlers-Danlos Syndrome Type 4
Child terms with annotated genes: Polymicrogyria with or without Vascular-Type Ehlers-Danlos Syndrome (1)
Evidence codes: IAGP association of genotype and phenotype; ISS sequence or structural similarity

Genes annotated directly (1):
- COL3A1 (collagen type III alpha 1 chain): IAGP from ClinVar; IAGP from OMIM; IAGP from ClinVar PMID:11577371; 18 more
